outer dynein arm assembly
Homo sapiens, Gene Ontology annotations

The aggregation, arrangement and bonding together of a set of components to form an axonemal dynein outer arm, an outer arm structure present on the outer doublet microtubules of ciliary and flagellar axonemes.

Identifier: GO:0036158
Synonyms: ODA assembly
Parent terms: is a axonemal dynein complex assembly
Aspect: biological process
Evidence codes: IBA biological aspect of ancestor; IDA direct assay; IEA electronic annotation; IGI genetic interaction; IMP mutant phenotype; ISS sequence or structural similarity; NAS non-traceable author statement

Genes annotated directly (21):
- ZMYND10 (zinc finger MYND-type containing 10): involved in, IMP PMID:23891469; IMP PMID:23891471; ISS; IBA; 1 more
- DNAI2 (dynein axonemal intermediate chain 2): acts upstream of or within, IMP (occurs in respiratory tract epithelial cell) PMID:18950741; IMP PMID:23261302 | involved in, IBA
- ODAD3 (outer dynein arm docking complex subunit 3): acts upstream of or within, IDA PMID:25192045 | involved in, NAS PMID:35006274; IEA; IBA
- DNAAF8 (dynein axonemal assembly factor 8): involved in, ISS
- DNAAF11 (dynein axonemal assembly factor 11): acts upstream of or within, ISS | involved in, IMP PMID:23122589; IBA; IEA
- CLXN (calaxin): involved in, NAS PMID:35006274; ISS
- DAW1 (dynein assembly factor with WD repeats 1): acts upstream of positive effect, ISS
- DNAAF4 (dynein axonemal assembly factor 4): involved in, IMP PMID:23872636; IBA; IEA
- DNAAF5 (dynein axonemal assembly factor 5): involved in, IMP PMID:23040496; IMP PMID:25232951; IBA
- DNAAF1 (dynein axonemal assembly factor 1): involved in, IMP PMID:19944400
- DNAH17 (dynein axonemal heavy chain 17): involved in, IDA PMID:31178125
- DNAAF6 (dynein axonemal assembly factor 6): involved in, IMP PMID:28176794
- ODAD1 (outer dynein arm docking complex subunit 1): involved in, IMP PMID:23261302; IMP PMID:23261303; NAS PMID:35006274; ISS; 1 more
- DNAH5 (dynein axonemal heavy chain 5): acts upstream of or within, IMP PMID:11062149; IMP PMID:11788826; IMP PMID:15750039; IMP PMID:16627867; 3 more | involved in, IBA
- DNAL1 (dynein axonemal light chain 1): involved in, IMP PMID:21496787; IBA
- ODAD2 (outer dynein arm docking complex subunit 2): acts upstream of or within, IMP PMID:23849778; IMP PMID:24203976 | involved in, NAS PMID:35006274; IEA
- ODAD4 (outer dynein arm docking complex subunit 4): involved in, IDA (occurs in respiratory tract epithelial cell; causally upstream of cilium movement) PMID:27486780; NAS PMID:35006274; ISS; IEA
- DNAAF19 (dynein axonemal assembly factor 19): involved in, IGI with UniProtKB:Q6DGB6 PMID:22581229
- DNAI1 (dynein axonemal intermediate chain 1): acts upstream of or within, IMP PMID:11231901; IMP PMID:15750039; IMP PMID:16858015; IMP (occurs in respiratory tract epithelial cell) PMID:18950741 | involved in, IBA
- DNAH8 (dynein axonemal heavy chain 8): involved in, IBA
- CCDC63 (coiled-coil domain containing 63): involved in, IBA

Complexes and other annotated entities (1):
- Outer dynein arm-docking complex: involved in, NAS PMID:35006274
